Transcription factor: Atm (ataxia telangiectasia mutated)
Species: Mus musculus
Database: TFLink, small- and large-scale evidence

Targets (3):
- Cdkn1a (cyclin dependent kinase inhibitor 1A)
- Sp7 (Sp7 transcription factor 7)
- Trp53 (transformation related protein 53)
